PMC3031560__F5
Homo sapiens, Harmonizome dataset PFOCR Pathway Figure Associations 2023

Identification of Novel Molecular Targets for Endometrial Cancer Using a Drill-Down LC-MS/MS Approach with iTRAQ (Pathway Figure Optical Character Recognition, )

Study: PMC3031560
Link: https://pfocr.wikipathways.org/figures/PMC3031560__F5.html
Set type: pathway

Genes (8):
- FGA (fibrinogen alpha chain)
- AHSG (alpha 2-HS glycoprotein)
- DBI (diazepam binding inhibitor, acyl-CoA binding protein)
- APOA2 (apolipoprotein A2)
- HNRNPK (heterogeneous nuclear ribonucleoprotein K)
- SFRP4 (secreted frizzled related protein 4)
- APOH (apolipoprotein H)
- FGB (fibrinogen beta chain)
